Organism: Canis lupus familiaris
Source: Gene Ontology annotations
Aspect: biological process
Evidence codes: IBA biological aspect of ancestor; IEA electronic annotation

Genes annotated directly (1):
- NAGPA (N-acetylglucosamine-1-phosphodiester alpha-N-acetylglucosaminidase): involved in, IBA; IEA

GO term: secretion of lysosomal enzymes
The controlled release of lysosomal enzymes by a cell.
Identifier: GO:0033299
Parent terms: is a protein secretion
